Organism: Homo sapiens
Source: Orphanet rare diseases and associated genes

Associated genes (4):
- FBN1 (fibrillin 1): disease-causing germline mutation(s), PMID:20301293
- ADAMTS17 (ADAM metallopeptidase with thrombospondin type 1 motif 17): disease-causing germline mutation(s) (loss of function), PMID:19836009
- LTBP2 (latent transforming growth factor beta binding protein 2): disease-causing germline mutation(s), PMID:20301293 PMID:22539340
- ADAMTS10 (ADAM metallopeptidase with thrombospondin type 1 motif 10): disease-causing germline mutation(s), PMID:20301293

Disease: Weill-Marchesani syndrome
A rare connective tissue disorder characterized by acromelic short stature, joint stiffness, stiff and thick skin, and characteristic eye abnormalities including microspherophakia, ectopia lentis, severe myopia, and glaucoma.
Identifier: ORPHA:3449
Parent terms: is a Syndromic microspherophakia; is a Syndromic ectopia lentis; is a Acromelic dysplasia; is a Multiple congenital anomalies/dysmorphic syndrome without intellectual disability; is a Syndromic genetic ectopia lentis; is a Rare disease with glaucoma as a major feature; is a Genetic multiple congenital anomalies/dysmorphic syndrome without intellectual disability
